Organic anion transporter M1 (SLCO4C1)
Therapeutic Target Database, successful target

Gene: SLCO4C1
Synonyms: Solute carrier organic anion transporter family member 4C1; Solute carrier family 21 member 20; OATPX; OATP4C1; OATP-M1; OATP-H
Function: Organic anion transporter, capable of transporting pharmacological substances such as digoxin, ouabain, thyroxine, methotrexate and cAMP. May participate in the regulation of membrane transport of ouabain. Involved in the uptake of the dipeptidyl peptidase-4 inhibitor sitagliptin and hence may play a role in its transport into and out of renal proximal tubule cells. May be involved in the first step of the transport pathway of digoxin and various compounds into the urine in the kidney. May be involved in sperm maturation by enabling directed movement of organic anions and compounds within or between cells. This ion-transporting process is important to maintain the strict epididymal homeostasis necessary for sperm maturation. May have a role in secretory functions since seminal vesicle epithelial cells are assumed to secrete proteins involved in decapacitation by modifying surface proteins to facilitate the acquisition of the ability to fertilize the egg.

Drugs by highest clinical status
Approved: Digoxin (modulator)
